Set: response to unfolded protein
Species: Homo sapiens
Database: Harmonizome dataset GO Biological Process Annotations 2025
Description: Any process that results in a change in state or activity of a cell or an organism (in terms of movement, secretion, enzyme production, gene expression, etc.) as a result of an unfolded protein stimulus. (Gene Ontology, GO_0006986)
Link: http://amigo.geneontology.org/amigo/term/GO:0006986
Set type: biological process
Association: gene-biological process associations from curated gene annotations
Measurement: association by literature curation

Genes (45):
- BAG3 (BAG cochaperone 3)
- BAK1 (BCL2 antagonist/killer 1)
- BAX (BCL2 associated X, apoptosis regulator)
- DAB2IP (DAB2 interacting protein)
- DAXX (death domain associated protein)
- DDIT3 (DNA damage inducible transcript 3)
- DERL1 (derlin 1)
- DNAJA1 (DnaJ heat shock protein family (Hsp40) member A1)
- DNAJB1 (DnaJ heat shock protein family (Hsp40) member B1)
- DNAJB2 (DnaJ heat shock protein family (Hsp40) member B2)
- DNAJB4 (DnaJ heat shock protein family (Hsp40) member B4)
- DNAJB5 (DnaJ heat shock protein family (Hsp40) member B5)
- DNAJC4 (DnaJ heat shock protein family (Hsp40) member C4)
- ERN1 (endoplasmic reticulum to nucleus signaling 1)
- ERP44 (endoplasmic reticulum protein 44)
- HERPUD1 (homocysteine inducible ER protein with ubiquitin like domain 1)
- HSF1 (heat shock transcription factor 1)
- HSP90AA1 (heat shock protein 90 alpha family class A member 1)
- HSP90AB1 (heat shock protein 90 alpha family class B member 1)
- HSPA1A (heat shock protein family A (Hsp70) member 1A)
- HSPA1L (heat shock protein family A (Hsp70) member 1 like)
- HSPA2 (heat shock protein family A (Hsp70) member 2)
- HSPA4 (heat shock protein family A (Hsp70) member 4)
- HSPA4L (heat shock protein family A (Hsp70) member 4 like)
- HSPA6 (heat shock protein family A (Hsp70) member 6)
- HSPA8 (heat shock protein family A (Hsp70) member 8)
- HSPB1 (heat shock protein family B (small) member 1)
- HSPB2 (heat shock protein family B (small) member 2)
- HSPB3 (heat shock protein family B (small) member 3)
- HSPB7 (heat shock protein family B (small) member 7)
- HSPB8 (heat shock protein family B (small) member 8)
- HSPD1 (heat shock protein family D (Hsp60) member 1)
- HSPE1 (heat shock protein family E (Hsp10) member 1)
- HSPH1 (heat shock protein family H (Hsp110) member 1)
- OPTN (optineurin)
- PACRG (parkin coregulated)
- PRKN (parkin RBR E3 ubiquitin protein ligase)
- PTPN1 (protein tyrosine phosphatase non-receptor type 1)
- RHBDD1 (rhomboid domain containing 1)
- SERPINH1 (serpin family H member 1)
- STT3B (STT3 oligosaccharyltransferase complex catalytic subunit B)
- TM7SF3 (transmembrane 7 superfamily member 3)
- TMBIM6 (transmembrane BAX inhibitor motif containing 6)
- TOR1B (torsin family 1 member B)
- TRAM1 (translocation associated membrane protein 1)
